GATA5 (GATA binding protein 5)
Homo sapiens, ChEA3 tissue library, circulatory

Content: genes co-expressed with the factor in samples of this tissue

Co-expressed genes (300):
SOST, RBMY1A3P, DEFA8P, TSPAN8, RP11-5G18.2, LGR5, SOX21, UQCRFS1P3, GPX5, NXPH2, HLA-DPA2, CD8B2, OR5AC4P, SFRP5, NDUFS6P1, TTC39DP, PRPH, CD14, PLPP1, ATOH8, MTCO2P20, GPR158, RP11-123G9.1, LAMP5, RAB7B,
RP11-65J3.6, SEMA5A, HAND2, MYCLP1, OR7E154P, AKR1C2, MEGF6, CTD-3116E22.6, MLC1, MEX3B, LHFPL1, DLGAP1, CLCA4, TBC1D3F, P2RY6, DPYSL3, AC079325.6, GATA6, AKR1C3, PDZPH1P, CALHM3, RP11-643N23.2, CTC-512J14.1, RP1-62D2.4, SERPINE2,
ZHX2, METTL24, POM121L1P, VCX3A, CTC-327F10.1, MTCO3P12, SEMA3C, PI3, RP11-810K23.7, LARP7P2, HTR2A, GAPDHP57, TCN1, IGFBP3, SMAD6, GGTLC4P, VTN, PCSK1N, XAGE3, AKR1C1, PNLIPRP3, RBPJP7, BMPER, GAPDHP36, SPRR2G,
BMP15, SFRP4, RIMS4, OR7E1P, RP11-263F14.3, ZFPM2, RP11-468N14.7, SLC14A1, AC087762.1, PDC, TFAP2A, WFDC5, PPP4R4, KRT14, NIPA1, ADAMTS17, RBMY2NP, AC015922.7, POM121L8P, ZNF285CP, THBS3, ERICH2, MN1, AP001331.1, SMARCD3,
AC005255.5, SYNPO, MACIR, ITIH3, CD244, TNS3, GJC2, CTAGE1, FSTL3, CTC-260E6.2, EPHA7, CLIC3, DEPTOR, FSCB, DOK4, SH3GL2, TMED10P2, KRABD1, PTGIS, OSGIN2, TTC9, GNA14, PACS1, SCGB1D1, L3HYPDH,
CDH11, CR392000.1, BST1, HPD, ITGBL1, SHISAL1, CYP4F25P, RP4-798A17.5, VN2R1P, RP11-266I3.9, HEG1, RP11-401E5.2, CTC-559E9.12, GPHN, OR7E28P, VANGL2, ORMDL3, GPC3, RARRES2, PIWIL4, CACNA2D3, MUPP, ALDH1A3, CTC-550M4.1, ENTREP2,
LSP1P2, KCTD8, RPL23AP47, NIPAL1, NFIX, HMCN1, UNC5B, SGCG, FBLN2, MAPK15, ADIRF, BNIP3P18, AKR1C5P, AC068831.17, SEZ6L2, RP11-191A15.1, RP11-219A15.1, FAM106C, MTND1P36, LRP4, KIAA1755, ISLR, SPOCK1, PF4, ISL2,
PAPPA, CTB-25J19.1, AL050303.11, RP11-744J10.2, FEZ1, EIF2AP4, OR10D4P, CTIF, SNHG32, NPY, CFH, SC5D, RPS4XP12, BAMBI, PLAC9, ZCCHC24, DACT2, PI16, CALML6, CH17-39B16.5, RP11-70K10.2, KAZALD1, TGM7, TLX1, AP001342.1,
AMYP1, APOA1, CHSY1, LARP6, STC2, GNG2, RP11-29H23.5, AC079781.7, STARD5, UST, MTCO2P15, CAPRIN2, GNG8, SAA4, APBB3, LRRC73, RP11-763B22.7, PLCD1, EFEMP2, MIX23P2, RP11-727A23.8, MFGE8, SLC7A15P, LGR4, RPL23AP49,
RP11-175I17.6, MCC, HEPH, ANKRD26P1, PPFIBP2, CLEC18B, NCOA7, FGB, CACNG7, SHC3, GLIS3, OR9P1P, TMEM248P1, PCDHB6, RP11-1053O12.1, CCDC42, AC000041.10, ALAD, MSC, COPZ2, DHRS3, MMP16, RFKP2, SDHDP6, CTD-3244O18.5,
CCDC33, RNASE4, CDH2, LGALS3BP, HAUS4P1, CCDC8, FKBP10, ZFHX4, EXT1, INHA, RIPK2, RP11-372E1.7, PNOC, NFKBIZ, DUSP8P1, RP11-517P14.7, TADA3, TTLL8, MFAP5, PKDREJ, RP4-655L22.4, UNC13A, GALP, B4GALT1, ARL4D,
RAB24, SNX18P1Y, SULF1, TGM1, SHB, TDRD1, MTCO3P44, SMAD7, PJVK, KCNMB4, RNF6P1, DRD1, IER5L, RP11-443P15.2, INMT, PPP1R2P1, AMIGO2, RHOBTB3, NUTF2P6, COL16A1, PLCL1, AKR1C6P, ANK1, WFIKKN2, CTD-2126E3.5
